Organism: Homo sapiens
Source: LncTarD

Positively regulated targets (2):
- SP1 (Sp1 transcription factor): Esophagus squamous cell carcinoma, cell metastasis(+);cell invasion(+); PMID 30119232
- RELA (RELA proto-oncogene, NF-kB subunit): Esophagus squamous cell carcinoma, cell metastasis(+);cell invasion(+); PMID 30119232

Negatively regulated targets (3):
- miR-224-5p: Uveal melanoma, sponge, cell growth(+);cell invasion(+); Malignant glioma, sponge, cell proliferation(+);apoptosis process(-); PMID 29095823, 30221720
- MIR145 (microRNA 145): Cervical cancer, sponge, cell proliferation(+);metastasis process(+); PMID 31789421
- TPD52 (tumor protein D52): Malignant glioma, ceRNA(miR-224-5p), cell proliferation(+);apoptosis process(-); PMID 30221720

Regulator (lncRNA or gene): FTH1P3 (ferritin heavy chain 1 pseudogene 3)
